FAM170A (family with sequence similarity 170 member A)
Homo sapiens, ChEA3 tissue library, adipose

Content: genes co-expressed with the factor in samples of this tissue

Co-expressed genes (300):
ALDOC, HEPN1, ECHS1, QDPR, RBP4, ZNF541, RMDN3, Z95704.3, ATP5PF, GTF3A, AK2, CYMP, MT-ND3, FAH, MT-CO2, UBE2DNL, SSC4D, RP11-388K12.3, MMP24OS, ACOT4, PLPP1, GSTK1, COX4I1, CTA-242H14.1, RP11-463C8.5,
RP3-399J4.1, SUCLG1, SELENBP1, ADI1, P2RX6P, OR1L8, CALB2, MSRB2, S100B, COX7A1, MROH2A, RTN3, COMMD7, BCAP31, FAM241B, CCDC107, ATP5MG, LRRC37A7P, RHOXF1, HMGN3, HMCES, SNX3, GLYAT, HINT2, NDUFA8,
EEF1GP6, COX6C, BRF2, HMGB1P32, ZMYND12, OR8G1, FAM178B, DHRS11, SAA2, PRDX2, PPP1R1B, MTIF3, SDHC, MT-ND6, TMEM230, MYOM2, AKR1C3, AK6P1, PLPPR1, DGAT1, CRYAB, THPO, GU182357.6, SPMAP1, GS1-388B5.1,
RP11-178C3.1, RP11-1180F24.1, ACAT1, PPP1R1A, MTARC2, BTBD6, RP11-1082I11.2, RDH8, OR2AF1P, KRT8P22, FBXO47, DGAT2, KLF14, ATP8A2P1, SSU72, HIBADH, TOMM6, ZNF385A, IDH3A, PET100, BLCAP, EPHX1, C2orf76, C20orf202, FATE1,
ALDH9A1, OPN1MW3, EIF3K, NME4, OR5BL1P, LBX1, OR1D4, NANOGP10, MRPL24, CT45A2, DPRX, RARRES2P6, OR6P1, TCTA, FAM89A, TMEM14B, OXCT1, MT-ND4L, NIPSNAP2, OR5M5P, LA16C-349E11.1, PYROXD2, CYSTM1, RP1-172B20.6, MGST1,
S100A1, OR11H5P, ALAD, TXN2, CYP3A4, OR2T12, OR1D2, COX4I2, CIMIP2B, CHCHD10, COQ6, EXOSC3P2, CDKN2C, RP11-54D18.2, MYOC, ACAA1, SURF1, MTARC1, CLEC2L, MRPL16, MGST2, RP11-159H10.1, OSCP1, UBTFL1, DECR1,
GCSH, HSPA12A, HSPB8, ATP6V1E1, RDH5, ECH1, IFNA7, PRDX3, CMTM8, ABHD14B, MRS2, GGT2P, SP7, AIG1, NXNL1, AKR1C2, DLX5, YBX2, LRIT3, GYS2, PYGM, HOXA10, ADORA1, TUSC2, ATP6V0E2,
NDUFA1, TSPAN3, MYEOV, PHYH, TMEM143, PPA1, RP11-313I2.7, RP11-323C15.1, MRPS15, CIDEC, OR8J1, NIPSNAP3A, OCEL1, RP4-539M6.18, COPRS, AC074121.4, ABCC6P1, CTC-436P18.5, GATA3, EHHADH, MCCC1, ACOT1, CLDND2, MKKS, KNOP1P5,
PNMA8B, SGK2, SH3BGR, PGCKA1, SEPHS1P6, LYRM9, IL25, OR7E41P, OR2T1, POLR3GL, HOXC12, COX6B1, NMB, GPX4, UNC119, PEBP1, AP000889.2, INPP5K, NDUFB4, TMEM120A, TMEM221, RNF167, HIGD1A, RP11-419M24.1, OR11H13P,
RP11-263F14.3, ATP5PO, TIMM10, TIMM21, CH17-128G5.1, POPDC2, RP11-2C24.5, LAIR1, MSTO1, DEFB108D, SLCO1C1, RP11-25D10.2, OR11I1P, SPATA31D4, PYGL, ALDH5A1, RAB9A, SVBP, FUNDC2, SGCG, NDUFA7, VCX3A, OR2H5P, CDRT15P14, OR10H4,
ACOX2, C11orf52, MT-ATP6, MSRA, ADCK1, TRGV9, HSPB2, SELENOW, DYNLRB1, C6orf136, TMEM254, MAS1LP1, MOCS2, MT-ATP8, NKAPL, VIP, SLC25A33, GDF9, HNRNPDP1, OR4D9, TCHHL1, MTRES1, OR4T1P, OR7E90P, CARD18,
KIR2DS2, PIGZ, BCL9P1, PCBD1, RP11-654F3.1, SAA4, CSN1S2AP, RPLP1P6, SOD1, PPCS, CHMP2A, ELMOD3, ITPK1, RP11-325K19.3, OR1P1, PON2, AKR1C1, NDUFA6, SLC25A28, NDUFB3, PMVK, EIF4EBP3, SNAPIN, CTC-559E9.12, TMEM138
